Organism: Mus musculus
Source: Gene Ontology annotations
Aspect: cellular component
Evidence codes: IBA biological aspect of ancestor; IDA direct assay; IEA electronic annotation; ISO sequence orthology

Genes annotated directly (3):
- Cdc37 (cell division cycle 37): part of, IDA PMID:21855797; IBA; IEA; ISO
- Hsp90aa1 (heat shock protein 90, alpha (cytosolic), class A member 1): part of, IEA; ISO
- Hsp90ab1 (heat shock protein 90 alpha (cytosolic), class B member 1): part of, IDA PMID:21855797; IEA; ISO

GO term: HSP90-CDC37 chaperone complex
A protein kinase chaperone complex required for the proper folding, maturation and stabilization of target proteins (mostly signaling protein kinases, some steroid hormone receptors), usually during or immediately after completion of translation. The highly conserved, phosphorylated CDC37-Ser13 (vertebrates) or cdc37-Ser14 (yeast) is essential for complex assembly and target protein binding. CDC37-Ser13 (Ser14) is phosphorylated by Casein kinase II (CK2), which in turn is a target of CDC37 creating a positive feedback loop. Complex binding also prevents rapid ubiquitin-dependent proteosomal degradation of target proteins.
Identifier: GO:1990565
Parent terms: is a protein folding chaperone complex; part of cytoplasm
